17711579-Table3a
Homo sapiens, Harmonizome dataset GeneSigDB Published Gene Signatures

Study: PMID:17711579
Link: http://genesigdb.org/genesigdb/signaturedetail.jsp?signatureId=17711579-Table3a
Set type: PubMedID
Association: gene-PubMedID associations by PubMedID of publication reporting gene signature
Measurement: association by data aggregation

Genes (15):
BCL2L10, BAG5, IL1A, CASP8, MPO, CARD6, GML, CAPN2, CCL2, CAPN1, STK17B, IL2, TP53AIP1, DOCK1, BCL2L13
